Organism: Mus musculus
Source: miEAA, GO Annotations indirect mature

microRNAs (1):
- mmu-miR-376a-3p

microRNA set: dinucleotide insertion or deletion binding (GO:0032139)
